phosphoacetylglucosamine mutase activity
Drosophila melanogaster, Gene Ontology annotations

Catalysis of the reaction: N-acetyl-alpha-D-glucosamine 1-phosphate = N-acetyl-D-glucosamine 6-phosphate.

Identifier: GO:0004610
Parent terms: is a intramolecular phosphotransferase activity
Aspect: molecular function
Evidence codes: IBA biological aspect of ancestor; IEA electronic annotation; ISS sequence or structural similarity

Genes annotated directly (1):
- nst (nesthocker): enables, IEA; ISS; IBA
